AS2 binding targets
Arabidopsis thaliana, Plant Cistrome DAP-seq (O'Malley et al. 2016)

Family: LOBAS2
Product: Lateral organ boundaries (LOB) domain family protein
GEO sample: GSM1925379
Assay: DAP-seq on native, methylated leaf genomic DNA
Peaks: 482
Target rule: peak summit from 1,000 bp upstream to 200 bp downstream of the gene start

Genes with a peak near their start (173):
ADS2, AFH14, AGT2, AIR9, AKR2, AT1G02710, AT1G03810, AT1G04390, AT1G04445, AT1G05060, AT1G05710, AT1G11510, AT1G11740, AT1G12800, AT1G13610, AT1G20580, AT1G27880, AT1G29960, AT1G32120, AT1G36980, AT1G47497, AT1G49580, AT1G53530, AT1G63240, AT1G64107,
AT1G64430, AT1G65080, AT1G66820, AT1G68238, AT1G80060, AT2G01010, AT2G01023, AT2G02061, AT2G08986, AT2G14878, AT2G17650, AT2G19630, AT2G23390, AT2G29500, AT2G29510, AT2G30362, AT2G30560, AT2G33847, AT2G35450, AT2G35460, AT2G43340, AT2G44940, AT2G46308, AT3G05570, AT3G07180,
AT3G07185, AT3G07300, AT3G08920, AT3G16117, AT3G16120, AT3G21371, AT3G21380, AT3G21610, AT3G30380, AT3G41761, AT3G45880, AT3G48490, AT3G48800, AT3G48810, AT3G54085, AT3G60200, AT3G60897, AT3G61010, AT3G61280, AT3G61560, AT4G02760, AT4G11870, AT4G14385, AT4G14390, AT4G15640,
AT4G15650, AT4G17085, AT4G31020, AT5G01710, AT5G01712, AT5G05370, AT5G07950, AT5G09443, AT5G09445, AT5G09450, AT5G14140, AT5G14720, AT5G15070, AT5G18320, AT5G18340, AT5G27970, AT5G39535, AT5G41020, AT5G43245, AT5G44540, AT5G52420, AT5G53850, AT5G55600, AT5G60460, AT5G61490,
AT5G62065, AT5G62370, AT5G64572, AT5G64730, AT5G65615, ATMPK8, ATSERAT3;1, ATXR2, BGLU19, CBL3, CDPK6, CLC-E, CLPP6, COP13, DPMS1, DRNL, E2F1, E2F3, emb2737, ERF10, ESP4, EXL5, EXO70B2, EXO84B, FACE2,
FBS4, GCN2, GNA1, GTE7, HDA18, IMD3, IQD27, J11, LBD11, LBD4, LigB, LpxB, LSP1, MAP70-2, MAPKKK15, MAPKKK18, MDAR6, MSR2, NF-YC13, NHL3, OEP6, OTP85, PDE312, PDIL1-6, Phox4,
PHT3;3, PHT4;3, PRMT10, PRP40C, PRS3, PSAD-1, PSB27, PYL13, PYL7, RR14, RS2Z32, SAG21, SAP, SHW1, SIP1, SLP1, SUS2, TCP8, TEL2, TIR1, WRKY29, WRKY7, ZAT7
